microRNA set: CDH13
Species: Homo sapiens
Database: miEAA, miRTarBase mature

microRNAs (10):
- hsa-miR-4307
- hsa-miR-155-5p
- hsa-miR-7152-5p
- hsa-miR-4464
- hsa-miR-31-3p
- hsa-miR-1266-3p
- hsa-miR-3074-5p
- hsa-miR-367-5p
- hsa-miR-181a-5p
- hsa-miR-1-3p
